Organism: Homo sapiens
Source: Harmonizome dataset PFOCR Pathway Figure Associations 2024
Set type: pathway
Association: protein-pathway associations extracted from figures in published literature
Measurement: association by literature curation

Genes (8):
- MYT1 (myelin transcription factor 1)
- MDM2 (MDM2 proto-oncogene)
- ATR (ATR checkpoint kinase)
- ATM (ATM serine/threonine kinase)
- PLK1 (polo like kinase 1)
- WEE1 (WEE1 G2 checkpoint kinase)
- CDK1 (cyclin dependent kinase 1)
- BORA (BORA aurora kinase A activator)

Set: PMC3171706__F3
G2/M transition and G2/M checkpoint induction (Pathway Figure Optical Character Recognition, )
Study: PMC3171706
Link: https://pfocr.wikipathways.org/figures/PMC3171706__F3.html
